Organism: Gallus gallus
Source: Gene Ontology annotations
Aspect: biological process
Evidence codes: IEA electronic annotation

Genes annotated directly (2):
- MTHFD1L (methylenetetrahydrofolate dehydrogenase (NADP+ dependent) 1 like): involved in, IEA
- MTHFD2 (methylenetetrahydrofolate dehydrogenase (NADP+ dependent) 2, methenyltetrahydrofolate cyclohydrolase): involved in, IEA

Further genes annotated to more specific terms (14):
- FPGS (folylpolyglutamate synthase)
- SHMT1 (serine hydroxymethyltransferase 1)
- MTHFD2L (methylenetetrahydrofolate dehydrogenase (NADP+ dependent) 2 like)
- TYMS (thymidylate synthetase)
- MTRR (5-methyltetrahydrofolate-homocysteine methyltransferase reductase)
- GGH (gamma-glutamyl hydrolase)
- MTR (5-methyltetrahydrofolate-homocysteine methyltransferase)
- GCH1 (GTP cyclohydrolase 1)
- MTHFS (methenyltetrahydrofolate synthetase)
- MTHFD1 (methylenetetrahydrofolate dehydrogenase, cyclohydrolase and formyltetrahydrofolate synthetase 1)
- ALDH1L2 (aldehyde dehydrogenase 1 family member L2)
- SLC46A1 (solute carrier family 46 member 1)
- MTHFR (methylenetetrahydrofolate reductase)
- DHFR (dihydrofolate reductase)

GO term: folic acid-containing compound metabolic process
The chemical reactions and pathways involving a folic acid-containing compound, i.e. any of a group of heterocyclic compounds based on the pteroic acid skeleton conjugated with one or more L-glutamic acid or L-glutamate units.
Identifier: GO:0006760
Synonyms: folate and derivative metabolic process; folate and derivative metabolism; folate-containing compound metabolic process; folate-containing compound metabolism; folic acid and derivative metabolic process; folic acid and derivative metabolism
Parent terms: is a modified amino acid metabolic process; is a pteridine-containing compound metabolic process
Child terms with annotated genes: folic acid-containing compound biosynthetic process (12); folic acid-containing compound catabolic process (2); dihydrofolate metabolic process (1); tetrahydrofolate metabolic process (13); folic acid metabolic process (6); tetrahydrofolylpolyglutamate metabolic process (2)
